# AP-2 adaptor complex binding

Organism: Danio rerio
Source: Gene Ontology annotations
Aspect: molecular function
Evidence codes: IBA biological aspect of ancestor

Binding to an AP-2 adaptor complex. The AP-2 adaptor complex is a heterotetrameric AP-type membrane coat adaptor complex that consists of alpha, beta2, mu2 and sigma2 subunits and links clathrin to the membrane surface of a vesicle. In at least humans, the AP-2 complex can be heterogeneric due to the existence of multiple subunit isoforms encoded by different alpha genes (alphaA and alphaC).

Genes annotated directly (3):
- aak1b (AP2 associated kinase 1b): enables, IBA
- bmp2k (BMP2 inducible kinase): enables, IBA
- otofa (otoferlin a): enables, IBA

Identifier: GO:0035612
Parent terms: is a protein-containing complex binding
